GO term: spindle
Species: Macaca mulatta
Database: Gene Ontology annotations
Description: The array of microtubules and associated molecules that forms between opposite poles of a eukaryotic cell during mitosis or meiosis and serves to move the duplicated chromosomes apart.
Identifier: GO:0005819
Parent terms: is a intracellular membraneless organelle; part of microtubule cytoskeleton
Child terms with annotated genes: spindle pole (148); aster (10); spindle microtubule (72); spindle midzone (36); MMXD complex (4); mitotic spindle (143); meiotic spindle (14)
Aspect: cellular component
Evidence codes: IBA biological aspect of ancestor; IEA electronic annotation

Genes annotated directly (6):
- KIF2A (kinesin family member 2A): located in, IEA | is active in, IBA
- MZT2B (mitotic spindle organizing protein 2B): located in, IEA | is active in, IBA
- TPX2 (TPX2 microtubule nucleation factor): located in, IEA | is active in, IEA
- MAPRE1 (microtubule associated protein RP/EB family member 1): colocalizes with, IEA
- JTB (jumping translocation breakpoint): colocalizes with, IBA; IEA | located in, IEA
- SPAST (spastin): located in, IEA | is active in, IBA

Genes annotated directly: is active in, IBA | located in, IEA (12):
KATNAL1, SPICE1, HEPACAM2, CLTC, KIF2B, KATNA1, KATNAL2, FBXO5, PRC1, CCSAP, CHAMP1, MZT1

Genes annotated directly: located in, IEA (128):
CCDC66, LOC717978, NUSAP1, FLCN, SNCG, CTDP1, KIF16B, RAB24, CCAR2, PLK1, PAFAH1B1, DCUN1D5, HASPIN, POLN, INCENP, ANKRD53, EML4, LEMD2, EML3, HAUS3, RPS3, SCARF2, SHCBP1, AKT1, KPNA7,
CENPF, MYH9, SBDS, AFG2A, KLHL22, KIF23, KIF15, ARL2BP, NEDD9, KIF20A, SOX7, SKA2, NDEL1, CLASP1, KIF20B, ARL8B, MAD1L1, KATNB1, ACOT13, NUDC, MAP1S, CRMP1, CDC27, ZW10, SEPTIN12,
AURKC, ARL8A, RCC2, ANXA11, LIMK2, ECT2, ASPM, MAP2K5, CAPN6, SHCBP1L, SEPTIN2, LATS1, CLASP2, BIRC5, DIDO1, BCL2L10, CYLD, HAUS1, KIF18A, INO80, RGS14, CCDC69, KBTBD8, KLHL21, KIF11,
MAEA, H9H3J4, CSNK1D, PARP4, ERCC2, AURKB, CIAO2B, F6TSW2, PSRC1, SKA3, CENPV, NDE1, CEP170, TERF1, NR3C1, KIF22, MYH10, E4F1, DIAPH1, PKHD1, ARHGEF2, SKA1, AURKA, SEPTIN7, KLHL42,
LATS2, RB1, NME7, KIF18B, KIF14, RACGAP1, HSPA2, ANAPC5, PIN4, BUB1B, KIFC1, ANAPC7, MAD2L2, ATAT1, MAPK1, SPECC1L, MMS19, SIRT2, AGBL5, CLTCL1, HMMR, TBCK, DCTN1, RIF1, CDC6,
HSPB1, ATM, TPR

Genes annotated directly: is active in, IBA (5):
ANKFN1, EMD, KIF2C, SAC3D1, TUBG2

Further genes annotated to more specific terms (200):
CDK1, CTTN, CEP63, CDCA8, NUP62, TPPP, CCDC57, CDC14C, RMDN1, BEX4, NEK7, TADA2A, RASSF1, GIT1, DIAPH3, TUBB, SPOUT1, CKAP2, TADA3, HAUS2, POC1B, RMDN2, POLB, TUBGCP6, TUBGCP3,
DPYSL2, CALM3, CEP57, LOC114669849, CEP89, TPT1, CKAP2L, GEM, MAPRE2, TOPBP1, A0A1D5R806, TNKS, CHMP4B, WDR73, LUZP1, CDC42, RAE1, TBCCD1, DYNC1LI1, CIAO1, TOPORS, TM9SF1, NEK2, NSMCE1, WDR62,
PKP4, BCCIP, BRCC3, CEP85, GPSM2, YEATS2, TUBB1, TBL1Y, TUBB3, HDAC3, CALM1, SKP1, PLK3, KIFAP3, GSK3B, CUL3, KLHL4, CDK5RAP2, CEP295, MAPRE3, CNTRL, KANSL3, KNTC1, SGO1, DCDC2,
CDC16, AAAS, CETN1, SMC1A, NEK6, NPM1, CDC25B, CHMP4A, TUBGCP2, MAPKBP1, KANSL1, CDC7, SMC6, TBL1X, CCNB1, ODF2, SPDL1, LSM14A, AUNIP, CHMP7, EPB41, EFHC1, TACC3, CAMSAP1, KATNBL1,
RTRAF, PLK2, CEP57L1, STAG2, FBF1, CSPP1, ABRAXAS2, DYNLL1, HECW2, VPS4B, RMDN3, PPP2CB, ALPK1, KAT5, CHMP5, NIN, CALM2, FAM161A, CHMP4C, LOC693699, UNC119, NEDD1, CHMP1B, TACC1, FAM110A,
DYNLT2B, IK, CEP104, CFAP100, CHMP6, HNRNPU, TUBB2B, BBLN, CDC14A, TTC28, HAUS8, MAK, UMOD, TUBGCP4, MAPK15, MISP, RALBP1, A0A1D5QK65, INPPL1, CEP19, CEP128, MCRS1, PLK5, BIRC6, CENPE,
A0A1D5R4G6, EML2, IKBKG, CHMP2A, GNAI1, DLGAP5, KASH5, PKD2, FIRRM, CHMP2B, POC1A, BORA, DDX11, BOD1, CEP44, SPAG5, TUBB4A, WNK1, SMC3, TRAPPC14, HAUS7, TUBGCP5, ESPL1, LOC100430938, CHMP3,
NCOR1, KNSTRN, RSPH1, RAB11A, HAUS5, DYNC1I1, CKAP5, HAUS4, TBL1XR1, PPP2CA, A0A5F8A6J7, STAG1, MTCL1, UBXN2B, CAPG, NEIL2, HSF1, CCDC117, MAP9, NUMA1, EML1, CEP95, DYNC2I1, CDC14B, HAUS6
